regulation of hormone levels
Xenopus laevis, Gene Ontology annotations

Any process that modulates the levels of hormone within an organism or a tissue. A hormone is any substance formed in very small amounts in one specialized organ or group of cells and carried (sometimes in the bloodstream) to another organ or group of cells in the same organism, upon which it has a specific regulatory action.

Identifier: GO:0010817
Parent terms: is a regulation of biological quality
Child terms with annotated genes: hormone transport (7); regulation of hormone metabolic process (2); hormone metabolic process (24); regulation of hormone secretion (12)
Aspect: biological process
Evidence codes: IEA electronic annotation

Genes annotated directly: acts upstream of or within, IEA (4):
rdh10.L, rdh10.S, rab11fip5.L, rapgef4.L

Further genes annotated to more specific terms (42):
- dio1.L (deiodinase, iodothyronine type 1 L homeolog)
- hnf1b.S (HNF1 homeobox B S homeolog)
- rbp1.L (retinol binding protein 1 L homeolog)
- gip.S (gastric inhibitory polypeptide S homeolog)
- aldh1a3.L (aldehyde dehydrogenase 1 family member A3 L homeolog)
- hnf1a.L (HNF1 homeobox A L homeolog)
- slc5a5.L (solute carrier family 5 member 5 L homeolog)
- XB1000829.S (uncharacterized XB1000829 S homeolog)
- htr1a.L (5-hydroxytryptamine (serotonin) receptor 1A, G protein-coupled L homeolog)
- syt7.L (synaptotagmin 7 L homeolog)
- vip.L (vasoactive intestinal peptide L homeolog)
- dio3.L (deiodinase, iodothyronine, type 3 L homeolog)
- hsd17b8.S (hydroxysteroid (17-beta) dehydrogenase 8 S homeolog)
- dhrs3.L (dehydrogenase/reductase (SDR family) member 3 L homeolog)
- fzd4.S (frizzled class receptor 4 S homeolog)
- pcsk2.S (proprotein convertase subtilisin/kexin type 2 S homeolog)
- lrat.L (lecithin retinol acyltransferase L homeolog)
- hsd17b12.L (hydroxysteroid (17-beta) dehydrogenase 12 L homeolog)
- corin.S (corin, serine peptidase S homeolog)
- crhr1.2.S (corticotropin releasing hormone receptor 1, gene 2 S homeolog)
- cyp26a1.S (cytochrome P450 family 26 subfamily A member 1 S homeolog)
- hnf1b.L (HNF1 homeobox B L homeolog)
- tfap2b.L (transcription factor AP-2 beta L homeolog)
- pax8.L (paired box 8 L homeolog)
- aldh1a2.L (aldehyde dehydrogenase 1 family member A2 L homeolog)
- gip.L (gastric inhibitory polypeptide L homeolog)
- hsd17b12.S (hydroxysteroid (17-beta) dehydrogenase 12 S homeolog)
- cyp11a1.S (cytochrome P450 family 11 subfamily A member 1 S homeolog)
- rdh8.S (retinol dehydrogenase 8 S homeolog)
- aldh1a3.S (aldehyde dehydrogenase 1 family member A3 S homeolog)
- scg5.L (secretogranin V L homeolog)
- adcy8.S (adenylate cyclase 8 (brain) S homeolog)
- cyp26a1.L (cytochrome P450 family 26 subfamily A member 1 L homeolog)
- rbp1.S (retinol binding protein 1 S homeolog)
- gck.L (glucokinase (hexokinase 4) L homeolog)
- htr1a.S (5-hydroxytryptamine (serotonin) receptor 1A, G protein-coupled S homeolog)
- adcy8.L (adenylate cyclase 8 (brain) L homeolog)
- pcsk2.L (proprotein convertase subtilisin/kexin type 2 L homeolog)
- hnf1a.S (HNF1 homeobox A S homeolog)
- corin.L (corin, serine peptidase L homeolog)
- ttr.L (transthyretin L homeolog)
- foxo1.L (forkhead box O1 L homeolog)
